Organism: Saccharomyces cerevisiae S288C
Source: Gene Ontology annotations
Aspect: biological process
Evidence codes: IBA biological aspect of ancestor; IGI genetic interaction

Genes annotated directly (1):
- NCA3 (SUN family protein NCA3): involved in, IGI with ATP8 PMID:7586026; IGI with ATP6 PMID:7586026

Genes annotated directly: involved in, IBA (4):
- ATP15 (F1F0 ATP synthase subunit epsilon)
- ATP2 (F1F0 ATP synthase subunit beta)
- ATP20 (F1F0 ATP synthase subunit g)
- ATP5 (F1F0 ATP synthase subunit 5)

GO term: proton motive force-driven mitochondrial ATP synthesis
The chemical reactions and pathways resulting in the formation of ATP driven by transport of protons across a mitochondrial membrane to generate an electrochemical gradient (proton-motive force).
Identifier: GO:0042776
Parent terms: is a proton motive force-driven ATP synthesis; part of oxidative phosphorylation
